Organism: Homo sapiens
Source: MSigDB 2026.2.Hs, Human Phenotype Ontology

Members (89):
- ABCD1 (ATP binding cassette subfamily D member 1)
- ADGRG1 (adhesion G protein-coupled receptor G1)
- ANO10 (anoctamin 10)
- AP2M1 (adaptor related protein complex 2 subunit mu 1)
- APTX (aprataxin)
- ASPNAT (aspartate N-acetyltransferase)
- ATCAY (ATCAY kinesin light chain interacting caytaxin)
- ATG5 (autophagy related 5)
- ATN1 (atrophin 1)
- ATP1A3 (ATPase Na+/K+ transporting subunit alpha 3)
- ATP2B3 (ATPase plasma membrane Ca2+ transporting 3)
- ATP8A2 (ATPase phospholipid transporting 8A2)
- ATXN1 (ataxin 1)
- ATXN3 (ataxin 3)
- BCL11A (BCL11 transcription factor A)
- CACNA1A (calcium voltage-gated channel subunit alpha1 A)
- CACNB4 (calcium voltage-gated channel auxiliary subunit beta 4)
- CEP120 (centrosomal protein 120)
- CERS1 (ceramide synthase 1)
- COG5 (component of oligomeric golgi complex 5)
- COX10 (cytochrome c oxidase assembly factor heme A:farnesyltransferase COX10)
- COX15 (cytochrome c oxidase assembly factor COX15)
- COX6B1 (cytochrome c oxidase subunit 6B1)
- CWF19L1 (CWF19 like cell cycle control factor 1)
- CYP7B1 (cytochrome P450 family 7 subfamily B member 1)
- DAB1 (DAB adaptor protein 1)
- DARS2 (aspartyl-tRNA synthetase 2, mitochondrial)
- DOHH (deoxyhypusine hydroxylase)
- EBF3 (EBF transcription factor 3)
- EEF2 (eukaryotic translation elongation factor 2)
- EIF2AK2 (eukaryotic translation initiation factor 2 alpha kinase 2)
- FASTKD2 (FASTK mitochondrial RNA regulator 2)
- FGF14 (fibroblast growth factor 14)
- GBA2 (glucosylceramidase beta 2)
- GRID2 (glutamate ionotropic receptor delta type subunit 2)
- HARS1 (histidyl-tRNA synthetase 1)
- HIBCH (3-hydroxyisobutyryl-CoA hydrolase)
- ITPR1 (inositol 1,4,5-trisphosphate receptor type 1)
- KCND3 (potassium voltage-gated channel subfamily D member 3)
- KCTD7 (potassium channel tetramerization domain containing 7)
- LRPPRC (leucine rich pentatricopeptide repeat containing)
- MAST1 (microtubule associated serine/threonine kinase 1)
- MECP2 (methyl-CpG binding protein 2)
- MOCS3 (molybdenum cofactor synthesis 3)
- MSTO1 (misato mitochondrial distribution and morphology regulator 1)
- MT-TN (mitochondrially encoded tRNA asparagine)
- MT-TS1 (mitochondrially encoded tRNA serine 1 (UCN))
- NDUFA13 (NADH:ubiquinone oxidoreductase subunit A13)
- NKX6-2 (NK6 homeobox 2)
- NOP56 (NOP56 ribonucleoprotein)
- OPA1 (OPA1 mitochondrial dynamin like GTPase)
- PEX10 (peroxisomal biogenesis factor 10)
- PIGA (phosphatidylinositol glycan anchor biosynthesis class A)
- POLG (DNA polymerase gamma, catalytic subunit)
- POLR1A (RNA polymerase I subunit A)
- POLR3A (RNA polymerase III subunit A)
- PPFIA3 (PPFI scaffold protein A3)
- PPP1R15B (protein phosphatase 1 regulatory subunit 15B)
- PRNP (prion protein (Kanno blood group))
- PTBP1 (polypyrimidine tract binding protein 1)
- RNU12 (RNA, U12 small nuclear)
- SACS (sacsin molecular chaperone)
- SCO1 (synthesis of cytochrome C oxidase 1)
- SCO2 (synthesis of cytochrome C oxidase 2)
- SDHA (succinate dehydrogenase complex flavoprotein subunit A)
- SHMT2 (serine hydroxymethyltransferase 2)
- SLC1A3 (solute carrier family 1 member 3)
- SLC25A15 (solute carrier family 25 member 15)
- SLC30A10 (solute carrier family 30 member 10)
- SLC52A3 (solute carrier family 52 member 3)
- SLC9A6 (solute carrier family 9 member A6)
- SPTBN2 (spectrin beta, non-erythrocytic 2)
- STUB1 (STIP1 homology and U-box containing protein 1)
- SURF1 (SURF1 cytochrome c oxidase assembly factor)
- SYT14 (synaptotagmin 14)
- TACO1 (translational activator of cytochrome c oxidase I)
- TPK1 (thiamin pyrophosphokinase 1)
- TRAPPC11 (trafficking protein particle complex subunit 11)
- TTBK2 (tau tubulin kinase 2)
- TTR (transthyretin)
- UNC13A (unc-13 homolog A)
- UROC1 (urocanate hydratase 1)
- VLDLR (very low density lipoprotein receptor)
- VPS13D (vacuolar protein sorting 13 homolog D)
- VPS41 (VPS41 subunit of HOPS complex)
- VWA3B (von Willebrand factor A domain containing 3B)
- WDR81 (WD repeat domain 81)
- ZIC1 (Zic family zinc finger 1)
- ZIC4 (Zic family zinc finger 4)

Gene set: HP_TRUNCAL_ATAXIA
Truncal ataxia. Truncal ataxia is a sign of ataxia characterized by instability of the trunk. It usually occurs during sitting. [HPO_CONTRIBUTOR:UKT_rschuele, https://orcid.org/0000-0002-0736-9199]
Exact source: HP:0002078
